Streak ovary
Homo sapiens, Human Phenotype Ontology gene annotations

A developmental disorder characterized by the progressive loss of primordial germ cells in the developing ovaries of an embryo, leading to hypoplastic ovaries composed of wavy connective tissue with occasional clumps of granulosa cells, and frequently mesonephric or hilar cells.

Identifier: HP:0010464
Parent terms: is a Hypoplasia of the ovary

Genes with this phenotype in their diseases (41):
- DCAF17 (DDB1 and CUL4 associated factor 17): Woodhouse-Sakati syndrome (ORPHA:3464, very frequent)
- VAMP7 (vesicle associated membrane protein 7): 46,XY partial gonadal dysgenesis (ORPHA:251510, very frequent)
- CPLX1 (complexin 1): Wolf-Hirschhorn syndrome (ORPHA:280, occasional)
- BNC1 (basonuclin zinc finger protein 1): 46,XX gonadal dysgenesis (ORPHA:243, frequent)
- SOX9 (SRY-box transcription factor 9): 46,XY partial gonadal dysgenesis (ORPHA:251510, very frequent)
- GATA4 (GATA binding protein 4): 46,XY partial gonadal dysgenesis (ORPHA:251510, very frequent)
- NR5A1 (nuclear receptor subfamily 5 group A member 1): 46,XX gonadal dysgenesis (ORPHA:243, frequent); 46,XY partial gonadal dysgenesis (ORPHA:251510, very frequent)
- NR0B1 (nuclear receptor subfamily 0 group B member 1): 46,XY partial gonadal dysgenesis (ORPHA:251510, very frequent)
- WT1 (WT1 transcription factor): Frasier syndrome (ORPHA:347, frequent); 46,XY partial gonadal dysgenesis (ORPHA:251510, very frequent); WAGR syndrome (OMIM:194072, frequent)
- NSD2 (nuclear receptor binding SET domain protein 2): Wolf-Hirschhorn syndrome (ORPHA:280, occasional)
- NOBOX (NOBOX oogenesis homeobox): premature ovarian failure 5 (OMIM:611548, 1/12)
- PPP1R12A (protein phosphatase 1 regulatory subunit 12A): genitourinary and/or brain malformation syndrome (OMIM:618820, 2/8)
- WWOX (WW domain containing oxidoreductase): 46,XY partial gonadal dysgenesis (ORPHA:251510, very frequent)
- NELFA (negative elongation factor complex member A): Wolf-Hirschhorn syndrome (ORPHA:280, occasional)
- MSH4 (mutS homolog 4): 46,XX gonadal dysgenesis (ORPHA:243, frequent)
- SPIDR (scaffold protein involved in DNA repair): 46,XX gonadal dysgenesis (ORPHA:243, frequent)
- DHH (desert hedgehog signaling molecule): 46,XY sex reversal 7 (OMIM:233420, 6/6); 46,XY gonadal dysgenesis-motor and sensory neuropathy syndrome (ORPHA:168563, very frequent)
- DHX37 (DEAH-box helicase 37): 46,XY partial gonadal dysgenesis (ORPHA:251510, very frequent)
- FIGLA (folliculogenesis specific bHLH transcription factor): 46,XX gonadal dysgenesis (ORPHA:243, frequent); premature ovarian failure 6 (OMIM:612310, 2/4)
- NUP107 (nucleoporin 107): 46,XX gonadal dysgenesis (ORPHA:243, frequent)
- BMP15 (bone morphogenetic protein 15): ovarian dysgenesis 2 (OMIM:300510, 2/2); 46,XX gonadal dysgenesis (ORPHA:243, frequent)
- PIGG (phosphatidylinositol glycan anchor biosynthesis class G (EMM blood group)): Wolf-Hirschhorn syndrome (ORPHA:280, occasional)
- HARS2 (histidyl-tRNA synthetase 2, mitochondrial): Perrault syndrome 2 (OMIM:614926, 3/3)
- POLR3H (RNA polymerase III subunit H): 46,XX gonadal dysgenesis (ORPHA:243, frequent)
- SETBP1 (SET binding protein 1): Schinzel-Giedion syndrome (ORPHA:798, occasional)
- ZFPM2 (zinc finger protein, FOG family member 2): 46,XY partial gonadal dysgenesis (ORPHA:251510, very frequent)
- MAP3K1 (mitogen-activated protein kinase kinase kinase 1): 46,XY partial gonadal dysgenesis (ORPHA:251510, very frequent)
- TP63 (tumor protein p63): premature ovarian failure 21 (OMIM:620311, 3/4)
- FSHR (follicle stimulating hormone receptor): 46,XX gonadal dysgenesis (ORPHA:243, frequent)
- STAG3 (STAG3 cohesin complex component): premature ovarian failure 8 (OMIM:615723, 5/5)
- PAX6 (paired box 6): WAGR syndrome (OMIM:194072, frequent)
- CTBP1 (C-terminal binding protein 1): Wolf-Hirschhorn syndrome (ORPHA:280, occasional)
- PSMC3IP (PSMC3 interacting protein): 46,XX gonadal dysgenesis (ORPHA:243, frequent)
- CLPP (caseinolytic mitochondrial matrix peptidase proteolytic subunit): Perrault syndrome 3 (OMIM:614129, 1/9)
- MRPS22 (mitochondrial ribosomal protein S22): 46,XX gonadal dysgenesis (ORPHA:243, frequent)
- LETM1 (leucine zipper and EF-hand containing transmembrane protein 1): Wolf-Hirschhorn syndrome (ORPHA:280, occasional)
- SRY (sex determining region Y): 45,X/46,XY mixed gonadal dysgenesis (ORPHA:1772, occasional); 46,XY partial gonadal dysgenesis (ORPHA:251510, very frequent)
- DAP3 (death associated protein 3): Perrault syndrome 7 (OMIM:621101, 1/1)
- FOXL2 (forkhead box L2): Blepharophimosis-ptosis-epicanthus inversus syndrome plus (ORPHA:572333, occasional)
- ERAL1 (Era like 12S mitochondrial rRNA chaperone 1): Perrault syndrome 6 (OMIM:617565, 1/1)
- ZSWIM7 (zinc finger SWIM-type containing 7): ovarian dysgenesis 10 (OMIM:619834, 1/2); 46,XX gonadal dysgenesis (ORPHA:243, frequent)
